Organism: Homo sapiens
Source: Enrichr library ARCHS4 TFs Coexp
Set type: genes whose expression correlates most with the named gene across public RNA-seq samples
Resource: http://amp.pharm.mssm.edu/archs4

Genes (299):
KLK10, AC104389.1, GPRC5C, ZNF787, RHBDF1, SERPINA12, LORICRIN, PRSS22, CRYBG2, FER1L4, UGT1A10, NPPB, TRIB3, SQSTM1, RTKN, MYRF, CDC42EP1, SP5, ABTB2, MST1P2, EPS8L3, LCE1B, PCNX3, ADGRF4, BCL2L1,
AADACL2, TANC1, ITIH2, IL22RA1, NPAS2, RASSF7, GPC3, CLEC2A, GPT2, CAPN1, GPX2, LRRC3, RP11-958N24.1, DSP, EPS8L1, AGT, SLCO2A1, LEFTY2, ANKRD11, FLNB, TEAD3, PLEC, HYAL1, PCSK9, TRIM31,
SLC17A9, TNS4, EFNB1, NCCRP1, GTPBP2, ARFGAP1, ARSI, PROSER2, SPRED2, EPHB4, SFN, PYCR1, MMP28, HSPA1A, DACT2, PTPRH, ERF, MROH6, ZNF511-PRAP1, IFFO2, RPS6KA4, SULT1C4, OVOL1, NUDT4, SHB,
SH3RF2, BMP2, BPIFB2, AJUBA, LAMA5, LCE6A, LRP5, SLC7A5, SNX33, SRC, PPARD, DVL1, SPINT1, SERPINB13, FGFR3, TNK2, RNF43, MPZL2, PLXNA1, SLC12A7, SLC22A3, NIBAN2, PCDH1, GLTP, NKD1,
KPRP, S100P, KRT18, SLC1A5, TNFRSF21, JAG1, SLC16A5, FGFRL1, ARHGEF34P, VWA1, TINAGL1, ERRFI1, ACTN4, APOH, EPPK1, KRT80, IRS1, SCAF1, AQP3, MATN3, CEBPB, PABPC1L, AHSG, RAB17, ITGB4,
TJP1, HKDC1, MGAT4B, GDF15, IGFBP1, CNOT12, MICALL1, PVR, PROM2, ASGR1, BCAR1, LYPD3, SEMA4G, LCE1C, AKT1S1, LGALS3BP, ABCC2, BAIAP2L1, SACK1C, ARHGEF16, ZNF750, ASGR2, SOWAHB, IRAK1, KLK6,
SLC52A2, SEMA4B, APCDD1, NHSL3, GJB3, FERMT1, CD9, BTBD16, PLCD3, CLUH, LAMB3, GRHL3, SEMA3B, RRBP1, KRT77, PKP3, MST1R, RAMP2, MAFK, CEP170B, TMEM184A, MAL2, FOXP4, SLC2A4RG, SAPCD2,
HNF4A, RP1-99E18.2, LCE2D, PERP, SREBF1, TMBIM1, CER1, GSC, BMP4, ITIH3, AXIN2, LAD1, KPLCE, AMBP, LRATD2, NCOR2, EFNA2, TNRC18, PKD1P1, SERPINB5, TJP2, ESRP2, LEFTY1, DUSP9, NTSR1,
SNTB1, PRAG1, PHLDA2, LSR, SLC7A1, GJA1, RIPK4, COL27A1, GRPR, RHOB, SACK1G, SLC39A14, GATA6, B4GALNT3, AGRN, DQX1, LCE1E, SMAD3, SERPIND1, KLF5, INF2, SPINK8, CBLC, A2M, TRIM15,
CARD10, CAMSAP3, FGFR4, RP11-1212A22.1, ST14, PLXNB2, NR5A1, ITM2A, RAET1L, POR, PYGB, SLC4A2, MET, C2orf72, DUSP4, MYH14, PCYT2, TRIB1, SLC5A9, CYP26A1, C2CD4B, ABCC3, WFDC5, SH3D19, ARHGAP29,
NOMO1, CLDN1, ESRP1, FZD5, MGST2, STK24, TACSTD2, SERPINF2, CAPN15, ZNF598, EPS8L2, LGR5, SRARP, ITPR3, SERINC2, RP11-182I10.2, GJB4, SCRIB, EPHA2, JUP, FST, DHRS2, TOR4A, LRIG3, APOB,
SACK1H, MMP15, RELN, TRIM29, SLC38A2, B3GNT3, POF1B, SSH3, RARG, SOX17, LASP1, BCL9L, ANXA10, ECSCR, PPL, CAPN8, CTNND1, TM9SF4, CRB3, NECTIN2, H1-0, NOTUM, TRNP1, TNFRSF12A

Set: FOXQ1 human tf ARCHS4 coexpression
